GO term: positive regulation of endothelial cell differentiation
Species: Mus musculus
Database: Gene Ontology annotations
Description: Any process that activates or increases the frequency, rate or extent of endothelial cell differentiation.
Identifier: GO:0045603
Synonyms: up regulation of endothelial cell differentiation; up-regulation of endothelial cell differentiation; upregulation of endothelial cell differentiation
Parent terms: is a positive regulation of epithelial cell differentiation; is a regulation of endothelial cell differentiation
Regulates: positively regulates endothelial cell differentiation
Aspect: biological process
Evidence codes: IDA direct assay; IEA electronic annotation; IMP mutant phenotype; ISO sequence orthology; ISS sequence or structural similarity

Genes annotated directly (12):
- Acvrl1 (activin A receptor, type II-like 1): involved in, IDA PMID:20406889
- Atoh8 (atonal bHLH transcription factor 8): involved in, ISS; IEA; ISO
- Bmp4 (bone morphogenetic protein 4): involved in, IDA PMID:20406889
- Bmp6 (bone morphogenetic protein 6): involved in, IDA PMID:20406889
- Btg1 (BTG anti-proliferation factor 1): involved in, ISS; IEA; ISO
- Ctnnb1 (catenin beta 1): acts upstream of or within, IMP PMID:18231602
- Etv2 (ets variant 2): acts upstream of or within, IDA PMID:18462699
- Gdf2 (growth differentiation factor 2): involved in, IDA PMID:20406889
- Mrtfa (myocardin related transcription factor A): involved in, ISO
- Notch1 (notch 1): involved in, ISO; IEA
- Tmem100 (transmembrane protein 100): involved in, IMP PMID:22783020
- Vezf1 (vascular endothelial zinc finger 1): involved in, IEA; ISO
